Organism: Gallus gallus
Source: Gene Ontology annotations
Aspect: molecular function
Evidence codes: IBA biological aspect of ancestor; IEA electronic annotation

Genes annotated directly (2):
- CETP (cholesteryl ester transfer protein): enables, IBA
- LOC107057318 (uncharacterized LOC107057318): enables, IEA

GO term: triglyceride binding
Binding to a triester of glycerol.
Identifier: GO:0017129
Synonyms: triacylglycerol binding
Parent terms: is a lipid binding
